Chronic active Epstein-Barr virus infection
Homo sapiens, Enrichr library Rare Diseases GeneRIF ARCHS4 Predictions

Set type: genes associated with a disease
Resource: https://www.ncbi.nlm.nih.gov/gene/about-generif

Genes (200):
AC013444.1, ACOD1, ACSL1, ADAM8, ADGRE2, ADORA2A, ADPRH, AMPD3, AP5B1, APOL3, AQP9, ARID5A, BATF, BCL2A1, BCL3, C3AR1, CASP5, CCL3, CCL3L3, CCR5, CCR7, CCRL2, CD274, CD4, CD40,
CD48, CD53, CD68, CD80, CD83, CEBPB, CH507-9B2.1, CHST11, CLCF1, CMPK2, CTSZ, CXCL11, CXCL3, CXCL8, CYBA, CYTH1, DHX58, DRAM1, DUSP2, DUSP5, EFHD2, EHD1, ELF4, ELL, EMILIN2,
EPOP, EPSTI1, FCER1G, FERMT3, FFAR3, FMNL1, GBP1, GBP2, GCH1, GMIP, GPR132, GPR84, GPSM3, GRAMD1A, GRN, HCK, HCLS1, HELZ2, HLA-A, ICAM1, IER3, IFI35, IFIH1, IFIT2, IFIT3,
IL10, IL10RA, IL15RA, IL1B, IL1RN, IL27, INSIG1, IRAK2, IRF1, IRF5, IRF7, ISG20, ITGAX, KCNN4, KMO, LACTB, LAP3, LAPTM5, LCP1, LCP2, LGALS9, LILRA3, LILRB1, LILRB2, LILRB3,
LILRB4, LITAF, LYN, MAN2B1, MAP2K3, MAP3K8, MAPKAPK2, MMP19, MOB3C, MSC, MX1, MX2, MYO1G, MYO9B, NCF1, NCF2, NEURL3, NFKB1, NFKB2, NFKBIE, NINJ1, NIPAL4, NOD2, OAS1, OAS2,
OASL, OGFR, OSCAR, PARP10, PARP12, PARP14, PFKFB3, PIK3AP1, PIK3R5, PILRA, PIM3, PLAUR, PLEK, PLEKHO1, PML, PPP1R18, PRKCD, PSTPIP2, PTGS2, PTPN1, PTPN6, RAB7B, RASSF5, RELB, RHOG,
RNF19B, RP11-12A2.1, RSAD2, RUNX3, SAMSN1, SBNO2, SERPINB2, SIGLEC1, SIGLEC9, SLAMF1, SLAMF7, SLC15A3, SLC2A6, SLC43A2, SLC43A3, SOCS1, SOCS3, SOD2, SPHK1, SPI1, SQOR, SRC, STAT5A, STX11, TAP1,
TCIRG1, THEMIS2, TICAM1, TLR2, TLR8, TNF, TNFAIP2, TNFAIP8, TNFRSF14, TNFRSF1B, TNFSF9, TNIP1, TNIP3, TRAF1, TRIM25, TRIP10, TSPAN33, TYMP, TYROBP, UNC93B1, USP12, VASP, VAV1, ZC3H12A, ZNFX1
